GO term: histone H3K18 deacetylase activity, NAD-dependent
Species: Drosophila melanogaster
Database: Gene Ontology annotations
Description: Catalysis of the reaction: histone H3 N6-acetyl-L-lysine (position 18) + NAD+ + H2O = histone H3 L-lysine (position 18) + 2''-O-acetyl-ADP-D-ribose + nicotinamide. This reaction transfers an acetyl group attached to a lysine residue in H3K18 to NAD, producing nicotinamide.
Identifier: GO:0097372
Synonyms: NAD-dependent histone deacetylase activity (H3-K18 specific); NAD-dependent histone H3-K18 deacetylase activity; NAD-dependent histone H3K18 deacetylase activity
Parent terms: is a histone deacetylase activity, NAD-dependent; is a histone H3K deacetylase activity
Aspect: molecular function
Evidence codes: IBA biological aspect of ancestor; IEA electronic annotation

Genes annotated directly (1):
- Sirt7 (Sirtuin 7): enables, IBA; IEA
